Organism: Homo sapiens
Source: miEAA, MNDR precursor

microRNAs (529):
hsa-let-7a-1, hsa-let-7a-2, hsa-let-7a-3, hsa-let-7b, hsa-let-7c, hsa-let-7d, hsa-let-7e, hsa-let-7f-1, hsa-let-7f-2, hsa-let-7g, hsa-let-7i, hsa-mir-1-1, hsa-mir-1-2, hsa-mir-100, hsa-mir-101-1, hsa-mir-101-2, hsa-mir-103a-1, hsa-mir-103a-2, hsa-mir-103b-1, hsa-mir-103b-2, hsa-mir-105-1, hsa-mir-105-2, hsa-mir-106a, hsa-mir-106b, hsa-mir-107,
hsa-mir-10a, hsa-mir-10b, hsa-mir-1179, hsa-mir-1181, hsa-mir-1183, hsa-mir-1202, hsa-mir-1207, hsa-mir-122, hsa-mir-1224, hsa-mir-1227, hsa-mir-1228, hsa-mir-1229, hsa-mir-1231, hsa-mir-1233-1, hsa-mir-1233-2, hsa-mir-1234, hsa-mir-124-1, hsa-mir-124-2, hsa-mir-124-3, hsa-mir-1245a, hsa-mir-1245b, hsa-mir-1246, hsa-mir-1249, hsa-mir-1256, hsa-mir-1258,
hsa-mir-125a, hsa-mir-125b-1, hsa-mir-125b-2, hsa-mir-126, hsa-mir-1260a, hsa-mir-1266, hsa-mir-127, hsa-mir-1271, hsa-mir-1273c, hsa-mir-1275, hsa-mir-128-1, hsa-mir-128-2, hsa-mir-1285-1, hsa-mir-1285-2, hsa-mir-1286, hsa-mir-129-1, hsa-mir-129-2, hsa-mir-1290, hsa-mir-1293, hsa-mir-1296, hsa-mir-1297, hsa-mir-1299, hsa-mir-1301, hsa-mir-1302-1, hsa-mir-1302-2,
hsa-mir-1302-3, hsa-mir-1302-4, hsa-mir-1302-5, hsa-mir-1302-6, hsa-mir-1302-7, hsa-mir-1302-8, hsa-mir-1303, hsa-mir-1305, hsa-mir-130a, hsa-mir-130b, hsa-mir-132, hsa-mir-1322, hsa-mir-1323, hsa-mir-133a-1, hsa-mir-133a-2, hsa-mir-133b, hsa-mir-134, hsa-mir-135a-1, hsa-mir-135a-2, hsa-mir-135b, hsa-mir-136, hsa-mir-137, hsa-mir-138-1, hsa-mir-138-2, hsa-mir-139,
hsa-mir-140, hsa-mir-141, hsa-mir-142, hsa-mir-143, hsa-mir-144, hsa-mir-145, hsa-mir-1469, hsa-mir-146a, hsa-mir-146b, hsa-mir-1471, hsa-mir-147a, hsa-mir-147b, hsa-mir-148a, hsa-mir-148b, hsa-mir-149, hsa-mir-150, hsa-mir-151a, hsa-mir-151b, hsa-mir-152, hsa-mir-153-1, hsa-mir-153-2, hsa-mir-154, hsa-mir-155, hsa-mir-15a, hsa-mir-15b,
hsa-mir-16-1, hsa-mir-16-2, hsa-mir-17, hsa-mir-181a-1, hsa-mir-181a-2, hsa-mir-181b-1, hsa-mir-181b-2, hsa-mir-181c, hsa-mir-181d, hsa-mir-182, hsa-mir-1827, hsa-mir-183, hsa-mir-184, hsa-mir-185, hsa-mir-186, hsa-mir-187, hsa-mir-188, hsa-mir-18a, hsa-mir-18b, hsa-mir-1909, hsa-mir-190a, hsa-mir-190b, hsa-mir-191, hsa-mir-1915, hsa-mir-192,
hsa-mir-193a, hsa-mir-193b, hsa-mir-194-1, hsa-mir-194-2, hsa-mir-195, hsa-mir-196a-1, hsa-mir-196a-2, hsa-mir-196b, hsa-mir-197, hsa-mir-198, hsa-mir-199a-1, hsa-mir-199a-2, hsa-mir-199b, hsa-mir-19a, hsa-mir-19b-1, hsa-mir-19b-2, hsa-mir-200a, hsa-mir-200b, hsa-mir-200c, hsa-mir-202, hsa-mir-204, hsa-mir-205, hsa-mir-206, hsa-mir-208a, hsa-mir-208b,
hsa-mir-20a, hsa-mir-20b, hsa-mir-21, hsa-mir-210, hsa-mir-211, hsa-mir-2110, hsa-mir-212, hsa-mir-214, hsa-mir-215, hsa-mir-216a, hsa-mir-216b, hsa-mir-217, hsa-mir-218-1, hsa-mir-218-2, hsa-mir-22, hsa-mir-221, hsa-mir-222, hsa-mir-223, hsa-mir-224, hsa-mir-2355, hsa-mir-23a, hsa-mir-23b, hsa-mir-24-1, hsa-mir-24-2, hsa-mir-25,
hsa-mir-26a-1, hsa-mir-26a-2, hsa-mir-26b, hsa-mir-27a, hsa-mir-27b, hsa-mir-28, hsa-mir-2861, hsa-mir-296, hsa-mir-297, hsa-mir-298, hsa-mir-299, hsa-mir-29a, hsa-mir-29b-1, hsa-mir-29b-2, hsa-mir-29c, hsa-mir-300, hsa-mir-301a, hsa-mir-301b, hsa-mir-302a, hsa-mir-302b, hsa-mir-302c, hsa-mir-302d, hsa-mir-302e, hsa-mir-302f, hsa-mir-30a,
hsa-mir-30b, hsa-mir-30c-1, hsa-mir-30c-2, hsa-mir-30d, hsa-mir-30e, hsa-mir-31, hsa-mir-3130-1, hsa-mir-3130-2, hsa-mir-3148, hsa-mir-3151, hsa-mir-3163, hsa-mir-3179-1, hsa-mir-3179-2, hsa-mir-3179-3, hsa-mir-3186, hsa-mir-3196, hsa-mir-32, hsa-mir-320a, hsa-mir-320b-1, hsa-mir-320b-2, hsa-mir-320c-1, hsa-mir-320c-2, hsa-mir-320d-1, hsa-mir-320d-2, hsa-mir-320e,
hsa-mir-323a, hsa-mir-323b, hsa-mir-324, hsa-mir-325, hsa-mir-326, hsa-mir-328, hsa-mir-329-1, hsa-mir-329-2, hsa-mir-330, hsa-mir-331, hsa-mir-335, hsa-mir-337, hsa-mir-338, hsa-mir-339, hsa-mir-33a, hsa-mir-33b, hsa-mir-340, hsa-mir-342, hsa-mir-345, hsa-mir-346, hsa-mir-34a, hsa-mir-34b, hsa-mir-34c, hsa-mir-361, hsa-mir-362,
hsa-mir-363, hsa-mir-365a, hsa-mir-365b, hsa-mir-367, hsa-mir-369, hsa-mir-370, hsa-mir-371a, hsa-mir-372, hsa-mir-373, hsa-mir-374a, hsa-mir-374b, hsa-mir-375, hsa-mir-376a-1, hsa-mir-376a-2, hsa-mir-376b, hsa-mir-376c, hsa-mir-377, hsa-mir-378a, hsa-mir-378b, hsa-mir-378c, hsa-mir-378d-1, hsa-mir-378d-2, hsa-mir-378e, hsa-mir-378f, hsa-mir-378g,
hsa-mir-378h, hsa-mir-378i, hsa-mir-379, hsa-mir-381, hsa-mir-382, hsa-mir-383, hsa-mir-384, hsa-mir-3940, hsa-mir-409, hsa-mir-410, hsa-mir-411, hsa-mir-421, hsa-mir-422a, hsa-mir-423, hsa-mir-424, hsa-mir-425, hsa-mir-4257, hsa-mir-429, hsa-mir-4306, hsa-mir-431, hsa-mir-432, hsa-mir-433, hsa-mir-448, hsa-mir-449a, hsa-mir-449b,
hsa-mir-449c, hsa-mir-450a-1, hsa-mir-450a-2, hsa-mir-450b, hsa-mir-451a, hsa-mir-451b, hsa-mir-452, hsa-mir-454, hsa-mir-455, hsa-mir-483, hsa-mir-484, hsa-mir-485, hsa-mir-487a, hsa-mir-487b, hsa-mir-488, hsa-mir-489, hsa-mir-490, hsa-mir-491, hsa-mir-492, hsa-mir-493, hsa-mir-494, hsa-mir-495, hsa-mir-497, hsa-mir-498, hsa-mir-499a,
hsa-mir-499b, hsa-mir-500a, hsa-mir-500b, hsa-mir-501, hsa-mir-502, hsa-mir-503, hsa-mir-504, hsa-mir-505, hsa-mir-506, hsa-mir-507, hsa-mir-508, hsa-mir-509-1, hsa-mir-509-2, hsa-mir-509-3, hsa-mir-510, hsa-mir-512-1, hsa-mir-512-2, hsa-mir-513a-1, hsa-mir-513a-2, hsa-mir-513b, hsa-mir-513c, hsa-mir-514a-1, hsa-mir-514a-2, hsa-mir-514a-3, hsa-mir-515-1,
hsa-mir-515-2, hsa-mir-516a-1, hsa-mir-516a-2, hsa-mir-516b-1, hsa-mir-516b-2, hsa-mir-517a, hsa-mir-517c, hsa-mir-518a-1, hsa-mir-518a-2, hsa-mir-518b, hsa-mir-518c, hsa-mir-518e, hsa-mir-518f, hsa-mir-519a-1, hsa-mir-519a-2, hsa-mir-519b, hsa-mir-519c, hsa-mir-519d, hsa-mir-519e, hsa-mir-520a, hsa-mir-520b, hsa-mir-520c, hsa-mir-520d, hsa-mir-520e, hsa-mir-520f,
hsa-mir-520g, hsa-mir-520h, hsa-mir-521-1, hsa-mir-521-2, hsa-mir-522, hsa-mir-523, hsa-mir-524, hsa-mir-525, hsa-mir-526a-1, hsa-mir-526a-2, hsa-mir-526b, hsa-mir-527, hsa-mir-532, hsa-mir-539, hsa-mir-542, hsa-mir-544a, hsa-mir-544b, hsa-mir-548a-1, hsa-mir-548a-2, hsa-mir-548a-3, hsa-mir-548b, hsa-mir-548c, hsa-mir-548d-1, hsa-mir-548d-2, hsa-mir-550a-1,
hsa-mir-550a-2, hsa-mir-550a-3, hsa-mir-550b-1, hsa-mir-550b-2, hsa-mir-551a, hsa-mir-552, hsa-mir-557, hsa-mir-561, hsa-mir-564, hsa-mir-567, hsa-mir-569, hsa-mir-570, hsa-mir-571, hsa-mir-572, hsa-mir-574, hsa-mir-575, hsa-mir-577, hsa-mir-583, hsa-mir-584, hsa-mir-590, hsa-mir-591, hsa-mir-592, hsa-mir-593, hsa-mir-595, hsa-mir-596,
hsa-mir-598, hsa-mir-599, hsa-mir-601, hsa-mir-602, hsa-mir-603, hsa-mir-605, hsa-mir-608, hsa-mir-610, hsa-mir-612, hsa-mir-614, hsa-mir-615, hsa-mir-616, hsa-mir-617, hsa-mir-621, hsa-mir-622, hsa-mir-624, hsa-mir-625, hsa-mir-628, hsa-mir-629, hsa-mir-630, hsa-mir-632, hsa-mir-633, hsa-mir-636, hsa-mir-637, hsa-mir-638,
hsa-mir-640, hsa-mir-642a, hsa-mir-642b, hsa-mir-646, hsa-mir-647, hsa-mir-648, hsa-mir-650, hsa-mir-652, hsa-mir-655, hsa-mir-657, hsa-mir-658, hsa-mir-659, hsa-mir-660, hsa-mir-661, hsa-mir-663a, hsa-mir-663b, hsa-mir-668, hsa-mir-671, hsa-mir-675, hsa-mir-7-1, hsa-mir-7-2, hsa-mir-7-3, hsa-mir-708, hsa-mir-711, hsa-mir-718,
hsa-mir-744, hsa-mir-758, hsa-mir-760, hsa-mir-765, hsa-mir-766, hsa-mir-767, hsa-mir-873, hsa-mir-874, hsa-mir-885, hsa-mir-9-1, hsa-mir-9-2, hsa-mir-9-3, hsa-mir-922, hsa-mir-92a-1, hsa-mir-92a-2, hsa-mir-92b, hsa-mir-93, hsa-mir-933, hsa-mir-938, hsa-mir-941-1, hsa-mir-941-3, hsa-mir-941-4, hsa-mir-942, hsa-mir-944, hsa-mir-95,
hsa-mir-96, hsa-mir-98, hsa-mir-99a, hsa-mir-99b

microRNA set: Proteinuria
